# regulation of BMP signaling pathway (GO:0030510)

Organism: Caenorhabditis elegans
Source: WormEnrichr library GO Biological Process AutoRIF Predicted zscore
Set type: genes predicted for the term from their co-expression with genes already linked to it

Genes (200):
tpa-1, F11D5.1, apl-1, ptp-1, clc-8, F57A8.1, miz-1, gogo-1, dlg-1, ceh-20, unc-73, unc-36, let-526, tag-278, zoo-1, plx-2, exc-7, zfp-1, camt-1, R03H10.2, Y64G10A.7, unc-51, afd-1, hda-4, F54E4.3,
tln-1, cst-2, unc-83, pha-4, rpm-1, M02E1.1, Y67D8C.9, dsh-1, sup-37, che-3, ZK287.1, hlb-1, unc-82, bug-1, aex-3, blmp-1, unc-33, syd-2, madd-2, grdn-1, cdh-1, nlg-1, ctbp-1, cdh-9, ten-1,
soc-2, F54C8.6, attf-4, T19C3.4, hif-1, frm-7, zfh-2, syg-1, inx-1, nsy-1, scd-1, F33G12.6, ldb-1, nep-21, lin-59, syg-2, nlr-1, jac-1, unc-13, slo-1, frm-3, ddr-1, agr-1, F10G8.8, T13H5.1,
zag-1, F32B5.7, wdfy-3, kin-29, unc-10, toe-4, F46H5.4, ddr-2, dlk-1, apa-2, sem-4, F26F12.3, chd-7, mig-15, cpna-5, mig-10, vab-3, gldi-7, sma-9, efn-2, B0198.3, unc-44, spc-1, daf-3, frm-5.1,
bam-2, K09F5.6, smp-1, magi-1, unc-70, atgp-1, rig-1, cbp-1, dgk-1, C05A9.2, dyc-1, klc-2, egl-30, egl-19, egl-15, ltd-1, sup-12, F28E10.1, lrch-1, unc-2, acy-1, F43B10.1, ajm-1, syd-1, myrf-2,
lin-17, unc-5, shn-1, tmc-2, hlh-30, dnbp-1, lin-14, tub-2, jph-1, arrd-25, F25F8.1, uig-1, asd-2, F52G3.1, gfrl-1, acy-3, Y43F8C.3, kin-20, C17H11.6, rgl-1, spv-1, ttx-1, ctn-1, crb-1, fmil-1,
nrx-1, frm-2, cfi-1, jmjd-3.1, nhr-1, ptrn-1, gid-2, ncam-1, kpc-1, Y39G10AR.11, ebax-1, F14B8.5, igcm-1, ttyh-1, rig-3, rsf-1, T28D6.4, C02B10.3, inx-5, W03G11.4, clc-6, pitp-1, set-19, daf-19, sdn-1,
pry-1, dys-1, toca-1, sax-3, ceh-6, ptp-3, K05F1.6, dep-1, W06H8.6, ncx-3, wdr-62, ZC190.4, mig-38, dip-2, C35E7.4, T23F2.2, nhr-3, din-1, plc-1, rgs-6, unc-103, alg-1, unc-6, fln-2, egl-44
